r9 portion of vagal motor nucleus (postmigratory)
Mus musculus (genes given as human orthologs), Harmonizome dataset Allen Brain Atlas Adult Mouse Brain Tissue Gene Expression Profiles

Set type: tissue
Association: gene-tissue associations by differential expression of gene across tissues
Measurement: gene expression by in situ hybridization

High expression (1153):
TRMT112, HYPK, KIF3A, FARSB, ATP9B, RBMS3, USP22, ITGB1, SEL1L, AVL9, MAPK11, UHMK1, FASN, CLTC, ATP5MK, MMP27, NSDHL, POMGNT2, SCRIB, LRRC14, ALG1, MORN4, A4GALT, SKP2, PNPT1,
PRKAR1B, CFDP1, TXN, NPLOC4, MDC1, MGAT4A, ANKRD6, NLRP3, TMPRSS11F, MICOS10, FLOT2, FUNDC1, SEMA6D, TRAPPC4, EXOG, WDFY2, TAGLN2, BSCL2, LNPK, RHOA, RPL23, PROS1, C1orf159, KCNA5, PTPRA,
IZUMO1R, MAB21L2, IDH1, DEGS1, MIER3, IER3IP1, HSPB1, PSMD12, ANKRD35, DNAJC25, VIT, TAS2R4, SACK1E, EIF3D, PARN, F7, LRP1B, ZNF688, TMEM216, C2CD2, PTGR2, GNS, TAF12, KCNJ14, CPT1A,
SNX3, MGAM, CRK, NDUFA7, CDADC1, WT1, PALM3, UBFD1, ELP3, LRSAM1, DYNC1I1, CLU, MSN, LOC728392, ACP1, SEMA3D, OAT, LRRC8E, GYG1, CIBAR1, TSSC4, PRDM14, NUDT12, CCDC178, EHD4,
DNAJB7, GIMAP4, ARFGEF1, ENSA, UTS2B, AGTPBP1, IFT46, KLC4, MOB4, FAIM, CHMP2A, PCGF3, CYP51A1, WIF1, HOXA2, TRIM16, PACRG, MCTS1, ASCC1, NTRK3, SYNC, ACLY, CXCL3, UTP14A, C1orf53,
SLC18A3, MSMO1, SYF2, RAB7A, DPYSL3, ABCC5, GPATCH2L, ANXA2, C19orf44, LGALS1, LDHD, PLIN2, RHOV, IDO1, LAYN, PRDX6, C5orf15, ATP1B4, TXNRD3, SGPL1, S100A10, XCL1, CFAP69, CUL4B, STX2,
FZD10, SCTR, LAPTM4B, PSMF1, RET, SERPINA3, CDA, TRAP1, KIF1A, BMPR1B, MYDGF, CYB5R1, TBL1X, ZMYM4, ISOC1, RAB2A, ZNF786, TRAPPC8, C1QTNF9B, KLHL34, RUNX1, VPS37B, SMARCAL1, AKR1B1, SEC23A,
BSDC1, LMF1, CORO2A, PHOX2B, KDM2A, DDX49, ZBTB4, LIMS1, CIAPIN1, ZFX, LAX1, ANO10, LCMT2, PLEKHB2, HTRA1, DAPK3, USP5, CACUL1, MFSD12, COPS3, TMEM43, ACADL, MIP, MAP2K2, UTP3,
BACE1, PSEN1, GALNT15, B3GAT3, ANKRD55, DHX9, ZNF91, TBC1D19, DHRS1, DENND3, NDUFA8, FAM234A, SNX32, HIGD1A, SMG6, SLC34A1, DTNA, LNPEP, SCN9A, ETNK2, WDR77, SDHB, EXOC5, TM2D2, SLC25A46,
BMX, KRT32, SNX6, DYDC2, DNASE1L1, ABHD12, MVK, SLC38A12, COPS6, TMEM87B, LGALS8, RUFY4, MRPL10, UCHL1, NDUFAF1, TUBB1, DFFA, COQ6, METTL27, TBX6, TMIGD1, SREBF2, GPR176, RNF20, PPIL1,
PTBP2, IRAK4, MFAP3L, SUPT3H, CNR2, AZIN2, POLDIP2, TYK2, F9, APEH, HOXA3, DCAF4, AMN1, SLURP1, AP3B1, UBXN7, GAL, ASB2, KBTBD2, CLASP2, HOXB2, ATIC, STK32A, OSTC, LRRC58,
UBQLN4, SLC9D1, FBXL17, FUT4, RB1CC1, EIF3K, HEXIM1, MAP2K4, NPHP4, PTOV1, RTL5, SLC29A4, SCOC, SHOX2, TMX4, TSPAN6, ANXA5, LOC101929469, CST11, ARID5B, FAU, UNC93A, METTL26, TRAPPC5, CDKN2D,
TOMM22, LMX1A, HS1BP3, RAD18, TSPYL5, PSMA6, AIFM2, APC2, CNTRL, TAFAZZIN, TRPM5, LRRIQ4, BANF2, CFAP36, ALOX5, GFRA3, PIRT, URM1, FBXO42, GGA2, CARD19, LMO2, DRC10, STX7, HVCN1,
LRP11, LCN6, LOC100132146, COP1, SCML4, SUOX, PTDSS1, CAPRIN1, HSPB8, SLC5A7, MAPK3, ZC3H12C, GSTO1, ABCC8, GGNBP2, FIMP1, MRPL19, RTRAF, PLAA, ENDOG, LAD1, H1-8, SYN3, ADAMTSL2, MMAA,
MORF4L2, LRRC8C, NEURL3, ACAT1, RUVBL1, SEC24C, SRP19, TTC39A, SRP14, KCTD20, ARMC6, ZC3H6, DRC2, WFIKKN1, POGLUT1, CHMP3, CPEB1, SNX10, ABHD8, SLC6A15, PLEKHM1, ATE1, TAF1, MTHFR, TMEM126A,
SNX19, MYOM2, CLCN5, CSNK1D, MBD2, ARF5, COPA, ANO6, FPGT, CLDND1, SARAF, EIF1B, PARVA, GPSM3, CAPN1, COLGALT2, C5AR1, LOC101928991, CNMD, HPS6, C1GALT1C1, HEXA, KIF2A, DRAP1, GNG12,
LSM10, ALX1, COG5, CLASP1, FAM181B, SNX22, PGD, CLINT1, KXD1, ITFG2, PITRM1, PSENEN, SNRPA1, MTOR, PPP2R2B, ACTR10, LMBRD2, UTP15, GRSF1, YIF1A, ITGA11, KCTD10, LRIF1, PSMC6, ZNF516,
FGFR1, BLM, ATP10B, MARK4, SPOPL, TSTD2, HDHD3, IPO8, IFNE, LPIN1, CD81, GREM2, TMEM126B, MNX1, CEP20, SPEN, IFT70A, HOXB5, TSHZ2, NTRK2, PDCD6IP, SMIM14, AFG1L, LIG3, CAPN2,
CACNA1B, NKAIN3, KMT5A, PARVB, STX16, RNF215, LTN1, MAP6, B4GALNT3, LRRC34, ATG4B, P2RX6, UBE4B, UCKL1, AGBL1, MMUT, CIB4, INSRR, SNAPC1, CHLSN, LRRC14B, STMN2, ACACA, MVD, NFATC2IP,
STK38L, MED20, MED21, SCRG1, CYP17A1, WDR20, EDIL3, AOC2, GTF2F1, VSX2, ABCC2, PSMD8, ZFHX4, TAF11, CRIPT, LAMTOR1, NANOS3, MTBP, PSMD2, NDUFC1, NANOS2, RPL12, AP1M1, SLC35E3, LHFPL2,
NAPG, DHX36, CAPNS1, HADHA, RHCG, BARX1, PREB, PFN1, FBXO28, SYNRG, BMP5, PDCD2, PSME2, CSK, CEP290, TRAF3, RPGRIP1L, ABLIM2, NPFF, ATRAID, SC5D, HDAC2, ATG12, NCBP2, MSL1,
WNK1, BICD1, SQLE, CHODL, REM1, NDUFA10, ATP6V1H, SPG11, NAA50, UTS2, PPP2R1B, TMEM41B, C10orf88, IMPA1, SNRPD3, LETM1, ADCYAP1, NOP53, PPP1R3F, SDHD, CTNNBIP1, GPER1, UBE2N, BPIFB2, ARHGEF16,
UBAP1, CENPP, RNF41, PCDHA7, ASPSCR1, YWHAZ, ZNF773, GTF2B, LIFR, MAGT1, DTNBP1, PGM1, SNRNP40, TMEM35A, NCAPH2, HPCAL1, PRMT9, TMEM74, LEPROT, IHO1, CFAP157, FCF1, ACBD4, GPRIN2, SEMA4F,
PQBP1, BOLL, METTL18, GCNT2, RABAC1, ADGRF1, NRP2, TEFM, UBXN11, ZNF274, NHS, ATP6V1G1, TXNL4B, SUSD2, COG7, UBE2Z, MYOT, PNPLA7, ZDHHC2, MYRFL, SKAP1, TMEM175, SGPP1, NCCRP1, TPPP3,
BEST1, AQR, AHNAK2, FLI1, CLYBL, IFT54, IGFBP3, PIP4P2, RBM3, TFRC, VDR, SGSM3, STARD13, CRMP1, EEF1AKMT1, AIF1, GABRR2, CLCA4, ECHS1, CLCN6, HPS3, WDR45, COL8A1, OR10C1, DUSP12,
PSMD1, TNS1, ITPRIP, AMPD3, C18orf32, GREB1L, ZNF750, RERG, SH2D3C, ANAPC2, LONP2, TASL, PFKFB3, GAB2, EMB, NOL10, PRPH, KCNJ8, NUDT18, ODAD3, PEBP1, SLC44A2, NRF1, AGO2, NPFFR2,
UBE2L3, HOXC4, ANTKMT, ANKRD28, SMAD1, MSRB3, PCBP3, ZNF827, CCAR1, NUCB1, TMEM250, EBF2, FBXO27, KIRREL2, CCT3, MOV10L1, BEAN1, GPR171, STX8, EHD3, HM13, RASA1, ENY2, IGDCC4, CRADD,
TRPV2, ACTN2, CNTFR, ITGA3, SCRN3, PIGZ, SH2B2, CCT6A, MPP1, SLCO6A1, CKLF, NEK9, MAD1L1, BMAL2, XKR5, PYGB, PALB2, SMPD1, BEX1, ITSN2, TXNRD1, ZNF217, MAN1B1, FADS3, CTTN,
AP3S2, NPR3, NDUFAF8, UROS, LSM14B, PRPF3, GABRA6, TROAP, GNAZ, OR52H1, RLIG1, BCHE, CALCB, GRM6, TRAPPC1, ZFP1, DMAC2L, CAB39, SNX29, BRF2, ZNF648, NTRK1, RLN3, MAP4K5, TIMM29,
ALKBH2, CALN1, FDPS, GANAB, ZNF438, DBH, SHOC2, ALDOA, CSNK1G3, SLC4A2, UGCG, DENR, SIGLEC9, PSMB2, DBI, TMCO1, ZMYND8, GLT1D1, SNX27, FECH, SPCS2, ACSL3, CLIC5, ARFGEF3, KRT28,
PDCL3, RHAG, ADCYAP1R1, PTPN7, TAGLN3, RPS28, ISCU, ENTPD3, DECR2, AP1G2, CPSF2, TMEM196, VPS41, TTC34, SPDL1, SLC10A4, KRT35, DNAI2, EMC10, ESYT1, UBE2V1, NINJ1, ATP6V1A, AOPEP, RTCB,
TCEANC2, TRPV1, APCS, SPR, MSTO1, PTPN18, TPD52L2, PTAFR, COPS8, MAP9, RRM1, DQX1, ADGRG4, PTP4A2, MGAT2, RAD50, ADAMTS6, KLKB1, HIRA, TDRP, MAGEE2, TRIM26, VWA3B, ARMCX5, TRPC7,
CEACAM1, KLHL14, ZC2HC1A, SCAP, HOXA4, NRSN2, PTK7, PACSIN3, CEP120, LY6E, CDC14B, ABCA7, HECTD1, PCSK7, TTC39B, KLHL18, SUCLG1, PDE7A, PPT1, SPATC1L, MAP4K2, TSLIG1, HSF4, CHRNB1, PPM1H,
FBXW5, KLHL25, CCT7, THUMPD2, PGRMC2, SLC35B1, RSPO2, SRSF2, HSF2, AP1G1, ALMS1, FXR1, TSHB, UCK1, CELSR1, RBM44, PDCL, PMM1, TTLL6, ACADM, IP6K1, TEX264, SLC35A3, MCAM, MRPS25,
KDELR2, EFCAB14, SLC7A1, DENND4A, PDE12, FOXI1, TCP11L1, DHX29, DNAI3, SLC5A1, RCAN3, IKZF2, CD55, STOML3, MRPL39, C18orf54, TGIF2LX, LDAH, EIF2S3, VDAC1, CSPP1, WWOX, NDRG2, HSPA9, OR51T1,
SNRNP35, CNEP1R1, ADAM19, FOXD3, GAS2L1, ANAPC7, CISD1, ORC2, NCOA4, HAUS1, TNFSF8, B3GNT2, SMIM23, TMEM62, USF3, EMD, PRDM4, NYAP2, MGA, CEP126, CDC14A, UPF3A, STIP1, TBX10, BCAM,
ERN2, MPDZ, UBE2G2, DGKQ, VPS36, CIMAP1A, ATMIN, VDAC3, ASAH1, AHCYL2, SCPEP1, SCG3, ERAL1, ECSCR, ABT1, REEP1, PIK3R5, NFAM1, RAB22A, GOLPH3, AWAT1, PPIP5K2, MYB, RACK1, FAAP20,
PKNOX1, RALGPS1, SLC12A6, AICDA, SLC1A4, RNASE6, REX1BD, ZNF652, ALG2, TRAPPC11, RPL15, CEP170B, CYTH3, OLFM2, PTX4, FBXO36, C8B, CHP1, CLCN1, TTC23, NYAP1, IDE, NOX3, TBC1D9B, LIPI,
DYNLRB1, GLYR1, CC2D1B, MLANA, CCDC177, EDEM1, PAFAH1B3, TM7SF2, KIF26A, COX6B1, COL4A2, HSPB6, ILK, CD300LG, PRUNE2, TMX2, GNPDA1, OR51S1, MOCS2, PELI3, VRTN, SNRPD2, AFG3L2, CHRNA3, FAM217A,
SLC8B1, JKAMP, ECH1, EIF3J, MDGA1, HGS, KIF5B, PRMT7, MYD88, RPL7A, TTLL1, KIAA2013, OPHN1, FBXW8, ME1, PTPN20, KANSL2, BTBD1, C1orf216, MYO7A, ARHGAP42, MAPRE1, SPATA7, UFD1, TTC33,
CEP162, SLC9A6, YIF1B, ABLIM1, PIK3CB, FAM120A, ESPL1, ZC3HAV1L, MED8, PAG1, GPI, HYAL2, LRRC27, PDIA5, TMEM230, SELENOI, COPS7A, ALDH1B1, CISD3, ELF4, OSGEPL1, BOC, HDAC6, BMPER, SEC24A,
GFER, SLC71A1, PARM1, PID1, ESD, AGTR2, MAFG, PRDM10, PSMD13, VAPA, IZUMO1, LARP1, NEFL, PBRM1, GPATCH11, CCDC61, PDE3B, QRFPR, MEPE, DNAH6, RFC3, THOC2, KRTCAP2, TMEM185B, GPR150,
EPS15L1, LPAR5, EMC8, STAT3, ADAMTS10, PPT2, FAM53C, HTR2A, AKAP6, AKAP12, GOLGB1, PSMB6, FHIT, DLEC1, KL, GATAD1, RAB6B, PM20D2, GJA8, USP54, TACR3, TRAF3IP3, BRMS1L, NFS1, MRPL11,
PTF1A, SLC39A12, GFRAL, MFSD1, BACH2, MAST4, ADSS2, BAZ2B, ARFGEF2, LRRC63, HCCS, GNAI3, SLC13A4, INSIG1, STAT4, CTTNBP2NL, TMF1, PHLPP2, LRRIQ1, LIM2, MAN2B1, TOM1L2, NUP133, CATSPER1, HSPA5,
SLC38A4, PRMT2, LOC102288414, SLC39A6, SLC35F2, ESYT3, EIF4EBP3, RHBDF1, BCAP31, STARD4, TDRD7, SNX14, UXT, DNMT3B, NDUFS1, PRELP, BIVM, MRPL45, CBFB, NAP1L4, HSD17B7, G3BP2, GNPTAB, DRC9, GOT2,
FH, IL20RA, HARS1, CANT1, TNS2, CNGB3, ZNF296, BTRC, ADPRHL1, ARL14EP, FAM170A, ENKUR, JPT1, DSC2, CTDSPL, MYH7, ILRUN, KCNJ16, ANKS3, ZBTB21, ODAD2, MRPS7, SFMBT2, BCL6B, GRB14,
FIGNL1, POR, CPM

Low expression (450):
GYPC, SRRT, FBXL8, MEF2D, BORCS7, CTSA, ENG, SERPINA6, RHOU, KIAA1191, POLR1G, KCNK10, WDR26, DNASE2B, RCE1, LTV1, FAM167B, FTSJ1, GSDMD, ZFP28, UBP1, XRCC6, ZGRF1, KRT13, BSPRY,
IKBIP, TEX13A, PLEKHF1, RASGEF1B, VCF1, AZGP1, CHAC2, CCDC198, CWC27, PLCH2, PWWP2B, FZD1, UPB1, ZFP36, SH3BP2, RNF180, PCDHB15, MLYCD, SHROOM1, CDHR5, NAV2, SPRED1, ING2, NXNL1, CAND2,
TLCD4, ZNF169, SIRPB1, BORA, AGXT, MED27, MTMR2, RSPH6A, STAMBP, PPL, AADAT, BHLHA15, HEG1, ITGAV, C1RL, RBM28, PLCL2, TUBG2, ZNF14, SSH1, LEMD2, TGM4, ICAM4, BLOC1S3, ISL2,
RMI1, ARFGAP1, GNL3, SMPD2, OR1B1, PDE4DIP, TRAPPC14, SAR1A, MAPK7, LMBR1, NFE2, NOP16, AASDH, DCAKD, ZNF143, EDARADD, PTPRN2, XXYLT1, ZSCAN29, ATXN1, PRR14L, NHERF1, LTB4R, RAD51B, UPP2,
TMEM168, APIP, SORCS2, MED13, CCDC110, RAP2A, AEBP2, MED13L, PHLDA1, JDP2, WDR37, DNAJB11, ECHDC1, ABRA, NONO, ARAF, NARF, C9orf78, DYNC2LI1, ZNF518B, CD86, KIF3B, ALG8, LPAR2, LPXN,
AFG2A, GGA1, SCLY, KLF3, BTBD6, ISCA1, COA5, SH3BP1, MUC20, ETV2, DARS2, CCDC158, MPRIP, B3GAT1, IDO2, VAMP8, SS18L2, NUP42, OXSM, MSX2, MRPL16, CCDC181, NOX4, JADE1, FAM32A,
ZNF275, SACK1G, ARFGAP3, RSPH14, TUFT1, MMADHC, C1orf198, GRM1, BPIFB4, COG2, GAMT, DHX32, EIF4E3, POGLUT2, PCM1, CXXC1, ASPNAT, SULT1B1, C11orf24, CCDC9, COMMD3, LARP4B, TMEM174, STRA8, RRH,
CIRBP, NOL11, PEX3, TDRD3, LRRC2, ATP6V0D1, AIRIM, ZNF436, CTC1, NCEH1, FLCN, SELENOS, FAM171A2, MAF1, VSIG4, BMP6, KBTBD4, SNRNP70, KCNC1, MRPL30, CALHM2, POLE2, COPE, LYRM2, PRPF19,
PADI6, RIN1, WDR43, APOC4, TMEM116, TMEM161B, LMCD1, CLK4, PPME1, S100A1, MBOAT2, STIM1, MDFI, ELMOD2, SUGCT, ZNF692, CTSE, CD7, C6orf62, ANXA13, GABRA5, DMRT1, GLI1, SIRT7, EPHA5,
ITGB7, FGB, TBC1D16, GABRB2, PSMC3IP, RBM12, POLR2H, OR4B1, TMEM71, SIX2, DHX34, TAOK1, CCDC148, CPT1B, BROX, DLG4, UBE2M, TEK, CHPF2, ERC2, GFRA2, CTDNEP1, PTP4A1, BRI3BP, SERPINA9,
INCA1, TMEM11, DENND1C, TIMMDC1, ACP2, ANKRD40, LUC7L, PHAF1, CREB3, NXT1, YPEL2, SSR3, DNASE1L3, LIPN, TERT, TUBA3E, MOCS3, MMP12, POFUT3, CRYBG1, HLF, CUL3, ANXA10, TEX47, CDK12,
TOX3, CDX1, MCCC2, PREP, SERBP1, DYNLRB2, WIPI1, HAUS5, PDC, MOAP1, ASPH, TJAP1, WIPF1, PIP5K1A, PPP6R1, ALAS1, COASY, NEUROD2, EBI3, SEC14L2, RNFT1, FANK1, TIA1, BRIX1, ARHGEF9,
CALML5, NEIL3, TFEB, EDF1, THAP11, NUDT9, BPTF, PLSCR1, OR10V1, NATD1, KLF9, PIGA, GET3, PLPPR5, IP6K3, TNNC1, SH3GL2, ZCCHC9, DIDO1, HNRNPM, TAGAP, RBSN, CLIP1, MEGF6, GPR156,
WEE1, ADRB2, SPRR3, UBE2I, EIF2AK3, GNAI1, MAN1A2, NUDT2, ALKBH8, PROZ, ASIC1, TM9SF1, PPP1R16B, TOR3A, CDC42BPA, TOGARAM2, FAABTP, ROBO4, GPR88, TAS2R14, ZC3H12A, FCN1, NEK2, ZC3H18, ZGPAT,
CORO1A, ZC3H12D, DGAT2, FCRLA, YIPF5, SIGLECL1, ZNF287, TMEM121B, ZNF473, SBDS, LOXL3, NHLRC3, RASGEF1A, MCOLN2, NUDT3, GPR162, GAS7, DTX2, CFAP95, RGS8, IDNK, C1QTNF2, ZAP70, KCNJ6, UCHL3,
MTA2, THOC3, EFHB, CYB5D2, NLRP6, EMC3, CASP16P, TCAP, LRRK1, MRPS31, NELFB, MED29, RFX1, KCNK5, MTARC1, TRIT1, TSPAN14, PELP1, PLXND1, GRIN1, BRINP1, GAL3ST1, TMEM132A, PSD3, INTS4,
MTG2, ZDHHC4, MBL2, ISG20, SPMIP8, HYAL1, NAGS, SPMIP5, PLA2G1B, USP37, ATF7IP2, XCR1, KRT80, GPR34, CCDC157, CHAD, PDZD8, GATD1, HNRNPLL, C1QTNF7, C6orf47, IQGAP3, E2F7, COL9A2, SLC26A4,
REM2, CD40, CLRN1, YIPF4, SLC25A21, PUS7, CHAF1A, ZSWIM5, DCTN3, SMAD7, TEX12, NOL4L, NLE1, SPX, IRAK1BP1, E2F4, NANP, ZCWPW1, CORO1B, CTDSPL2, E2F1, KCND3, SUZ12, ENAM, SALL1
